HEY1 (hes related family bHLH transcription factor with YRPW motif 1) (part 3 of 4)
Homo sapiens, TFLink, small- and large-scale evidence

Targets, continued:
MUS81, MUSTN1, MUTYH, MVB12A, MVB12B, MVD, MVK, MVP, MX1, MX2, MXD1, MXD3, MXD4, MXI1, MXRA7, MXRA8, MYADM, MYB, MYBBP1A, MYBL1, MYBL2, MYBPC1, MYBPC2, MYC, MYCBP,
MYCBP2, MYCBPAP, MYCL, MYD88, MYDGF, MYEF2, MYEOV, MYG1, MYH10, MYH14, MYH7, MYH9, MYL11, MYL12A, MYL12B, MYL4, MYL5, MYL6, MYL6B, MYL9, MYLIP, MYLK, MYLK3, MYNN, MYO15A,
MYO15B, MYO16, MYO18A, MYO18B, MYO19, MYO1A, MYO1B, MYO1C, MYO1D, MYO1E, MYO1F, MYO5B, MYO5C, MYO6, MYO7A, MYO9A, MYO9B, MYOM1, MYOM2, MYOM3, MYORG, MYPOP, MYRF, MYRIP, MYSM1,
MZF1, MZT1, MZT2A, MZT2B, N4BP1, N4BP2, N4BP2L1, N4BP2L2, N4BP3, NAA10, NAA11, NAA15, NAA16, NAA20, NAA25, NAA30, NAA35, NAA38, NAA40, NAA50, NAA60, NAA80, NAAA, NAALAD2, NAALADL1,
NAALADL2, NAB1, NAB2, NABP1, NABP2, NACA, NACC1, NACC2, NADK, NADK2, NADSYN1, NAE1, NAF1, NAGA, NAGK, NAGLU, NAGPA, NAGS, NAIF1, NALF1, NALF2, NAMPT, NANOS1, NANOS3, NANP,
NANS, NAP1L1, NAP1L4, NAPA, NAPB, NAPEPLD, NAPG, NAPRT, NARF, NARS1, NARS2, NASP, NAT1, NAT10, NAT14, NAT8, NAT9, NATD1, NAV1, NAV2, NAXD, NAXE, NBAS, NBDY, NBEA,
NBEAL1, NBEAL2, NBN, NBPF1, NBPF11, NBPF12, NBPF14, NBPF15, NBPF19, NBPF26, NBPF3, NBPF9, NBR1, NCALD, NCAPD2, NCAPD3, NCAPG, NCAPG2, NCAPH, NCAPH2, NCBP1, NCBP2, NCBP2AS2, NCBP3, NCDN,
NCEH1, NCK1, NCK2, NCKAP1, NCKAP1L, NCKAP5L, NCKIPSD, NCLN, NCMAP, NCOA1, NCOA2, NCOA3, NCOA4, NCOA5, NCOA6, NCOA7, NCOR1, NCOR2, NCR1, NCR3LG1, NCS1, NCSTN, NDC1, NDC80, NDE1,
NDEL1, NDFIP1, NDFIP2, NDOR1, NDRG1, NDRG2, NDRG3, NDRG4, NDST1, NDST2, NDUFA10, NDUFA11, NDUFA12, NDUFA13, NDUFA2, NDUFA3, NDUFA5, NDUFA6, NDUFA7, NDUFA8, NDUFA9, NDUFAB1, NDUFAF1, NDUFAF2, NDUFAF3,
NDUFAF4, NDUFAF5, NDUFAF6, NDUFAF7, NDUFAF8, NDUFB1, NDUFB10, NDUFB11, NDUFB2, NDUFB3, NDUFB4, NDUFB5, NDUFB6, NDUFB7, NDUFB8, NDUFB9, NDUFC1, NDUFC2, NDUFC2-KCTD14, NDUFS1, NDUFS2, NDUFS3, NDUFS4, NDUFS5, NDUFS6,
NDUFS7, NDUFS8, NDUFV1, NDUFV2, NDUFV3, NEBL, NECAB3, NECAP1, NECAP2, NECTIN1, NECTIN2, NECTIN3, NECTIN4, NEDD1, NEDD4, NEDD4L, NEDD8, NEDD8-MDP1, NEDD9, NEFH, NEGR1, NEIL1, NEIL2, NEIL3, NEK1,
NEK11, NEK2, NEK3, NEK4, NEK5, NEK6, NEK7, NEK8, NEK9, NELFA, NELFB, NELFCD, NELFE, NEMF, NEMP1, NEMP2, NENF, NEO1, NES, NET1, NETO2, NEU1, NEU3, NEU4, NEURL1,
NEURL1B, NEURL2, NEURL3, NEURL4, NEUROG2, NEXN, NF1, NF2, NFAT5, NFATC1, NFATC2, NFATC2IP, NFATC3, NFATC4, NFE2, NFE2L1, NFE2L2, NFE2L3, NFIA, NFIB, NFIC, NFIL3, NFIX, NFKB1, NFKB2,
NFKBIA, NFKBIB, NFKBID, NFKBIE, NFKBIL1, NFKBIZ, NFRKB, NFS1, NFU1, NFX1, NFXL1, NFYA, NFYB, NFYC, NGDN, NGEF, NGFR, NGLY1, NGRN, NHEJ1, NHERF1, NHERF2, NHLH1, NHLRC1, NHLRC2,
NHLRC3, NHLRC4, NHP2, NHSL1, NHSL3, NIBAN1, NIBAN2, NIBAN3, NICN1, NICOL1, NID1, NIF3L1, NIFK, NIN, NINJ1, NINJ2, NINL, NIP7, NIPA1, NIPA2, NIPAL1, NIPAL3, NIPBL, NIPSNAP1, NIPSNAP2,
NIPSNAP3A, NIPSNAP3B, NISCH, NIT1, NIT2, NKAIN4, NKAP, NKAPD1, NKD1, NKIRAS1, NKIRAS2, NKPD1, NKRF, NKTR, NKX2-5, NKX3-1, NKX3-2, NLE1, NLGN2, NLGN4Y, NLK, NLN, NLRC4, NLRC5, NLRP1,
NLRP14, NLRP2, NLRP6, NLRP7, NLRX1, NMB, NMD3, NME1, NME2, NME3, NME4, NME6, NME7, NME9, NMI, NMNAT1, NMNAT3, NMRAL1, NMRK1, NMT1, NMT2, NMU, NNMT, NNT, NOA1,
NOAZFP, NOB1, NOC2L, NOC3L, NOC4L, NOCT, NOD1, NOD2, NOL10, NOL11, NOL12, NOL3, NOL4, NOL4L, NOL6, NOL7, NOL8, NOL9, NOLC1, NOM1, NOMO1, NOMO2, NOMO3, NONO, NOP10,
NOP14, NOP16, NOP2, NOP53, NOP56, NOP58, NOP9, NOPCHAP1, NOS1AP, NOS3, NOSIP, NOSTRIN, NOTCH1, NOTCH2, NOTCH2NLA, NOTCH3, NOTUM, NOXA1, NOXO1, NPAS1, NPAS2, NPAT, NPB, NPC1, NPC1L1,
NPC2, NPDC1, NPEPPS, NPHP1, NPHP3, NPHP4, NPHS1, NPIPB2, NPL, NPLOC4, NPM1, NPM2, NPM3, NPNT, NPPC, NPRL2, NPRL3, NPTN, NPTXR, NPW, NQO1, NQO2, NR0B2, NR1D1, NR1D2,
NR1H2, NR1H3, NR1H4, NR1I2, NR1I3, NR2C1, NR2C2, NR2C2AP, NR2F1, NR2F2, NR2F6, NR3C1, NR3C2, NR4A1, NR4A2, NR4A3, NR5A1, NR6A1, NRARP, NRAS, NRBF2, NRBP1, NRBP2, NRDC, NRDE2,
NREP, NRF1, NRG4, NRGN, NRIP1, NRIP3, NRL, NRM, NRN1L, NRP1, NRROS, NRSN2, NSA2, NSD1, NSD2, NSD3, NSDHL, NSFL1C, NSL1, NSMAF, NSMCE1, NSMCE2, NSMCE3, NSMCE4A, NSMF,
NSRP1, NSUN2, NSUN3, NSUN4, NSUN5, NSUN6, NSUN7, NT5C, NT5C2, NT5C3A, NT5C3B, NT5DC1, NT5DC2, NT5DC3, NT5E, NT5M, NTAN1, NTAQ1, NTHL1, NTMT1, NTN4, NTNG2, NTPCR, NTRK1, NUAK2,
NUB1, NUBP1, NUBP2, NUBPL, NUCB1, NUCB2, NUCKS1, NUCLEOLIN, NUDC, NUDCD1, NUDCD2, NUDCD3, NUDT1, NUDT12, NUDT13, NUDT14, NUDT16, NUDT16L1, NUDT17, NUDT18, NUDT19, NUDT2, NUDT21, NUDT22, NUDT3,
NUDT4, NUDT4B, NUDT5, NUDT6, NUDT7, NUDT8, NUDT9, NUF2, NUFIP1, NUFIP2, NUMA1, NUMB, NUMBL, NUP107, NUP133, NUP153, NUP155, NUP160, NUP188, NUP205, NUP210, NUP214, NUP35, NUP37, NUP42,
NUP43, NUP50, NUP54, NUP58, NUP62, NUP62CL, NUP85, NUP88, NUP93, NUP98, NUPR1, NUS1, NUSAP1, NUTF2, NUTM1, NVL, NXF1, NXN, NXPE3, NXT1, NXT2, NYAP1, NYX, OAF, OARD1,
OAS1, OAS3, OAT, OAZ1, OAZ2, OAZ3, OBI1, OBSCN-AS1, OBSL1, OCA2, OCC1, OCEL1, OCIAD1, OCLN, OCRL, ODAD1, ODAD3, ODAD4, ODAM, ODC1, ODF2, ODF2L, ODR4, OFD1, OGA,
OGDH, OGFOD1, OGFOD2, OGFOD3, OGFR, OGFRL1, OGG1, OGT, OIP5, OLA1, OLFM2, OLFML3, OMA1, ONECUT1, ONECUT2, OPA1, OPA3, OPLAH, OPN3, OPRL1, OPTN, OR51B5, ORAI1, ORAI2, ORAI3,
ORC1, ORC2, ORC3, ORC4, ORC5, ORC6, ORM1, ORM2, ORMDL1, ORMDL2, ORMDL3, OS9, OSBP, OSBP2, OSBPL10, OSBPL11, OSBPL2, OSBPL3, OSBPL5, OSBPL6, OSBPL7, OSBPL8, OSBPL9, OSCAR, OSCP1,
OSER1, OSGEP, OSGEPL1, OSGIN1, OSGIN2, OSMR, OSR2, OST4, OSTC, OSTF1, OSTM1, OTUB1, OTUD1, OTUD3, OTUD4, OTUD5, OTUD6B, OTUD7A, OTUD7B, OTULIN, OTX1, OVGP1, OXA1L, OXCT1, OXLD1,
OXNAD1, OXR1, OXSM, OXSR1, P2RX1, P2RX4, P2RX6, P2RX7, P2RY1, P2RY6, P3H1, P3H3, P3H4, P4HA1, P4HA2, P4HB, PA2G4, PAAF1, PABIR1, PABIR2, PABIR3, PABPC1, PABPC1L, PABPC4, PABPN1,
PACC1, PACRG, PACRGL, PACS1, PACS2, PACSIN1, PACSIN2, PACSIN3, PADI2, PAF1, PAFAH1B1, PAFAH1B2, PAFAH1B3, PAFAH2, PAG1, PAGE1, PAGE5, PAGR1, PAH, PAICS, PAIP1, PAIP2, PAIP2B, PAK1, PAK1IP1,
PAK2, PAK4, PALB2, PALLD, PALM2AKAP2, PALM3, PALMD, PALS1, PALS2, PAM, PAM16, PAN2, PAN3, PANK1, PANK2, PANK3, PANK4, PANO1, PANX1, PANX2, PAOX, PAPOLA, PAPOLG, PAPSS1, PAQR3,
PAQR4, PAQR6, PAQR7, PAQR8, PAQR9, PARD3, PARD3B, PARD6A, PARD6B, PARD6G, PARG, PARK7, PARL, PARN, PARP1, PARP10, PARP11, PARP12, PARP14, PARP15, PARP16, PARP2, PARP3, PARP4, PARP6,
PARP8, PARP9, PARPBP, PARS2, PARVA, PARVB, PASD1, PASK, PATJ, PATL1, PATL2, PATZ1, PAWR, PAX6, PAX8, PAX9, PAXBP1, PAXIP1, PAXX, PBDC1, PBK, PBLD, PBRM1, PBX2, PBX3,
PBX4, PBXIP1, PC, PCBD1, PCBD2, PCBP1, PCBP2, PCBP3, PCBP4, PCCA, PCCB, PCDH1, PCDH10, PCDH12, PCDH9, PCDHA7, PCDHB14, PCDHB15, PCDHB16, PCDHB2, PCDHGB1, PCDHGB2, PCDHGB4, PCED1A, PCED1B,
PCF11, PCGF1, PCGF2, PCGF3, PCGF5, PCGF6, PCID2, PCIF1, PCK1, PCK2, PCLAF, PCLO, PCM1, PCMT1, PCMTD1, PCMTD2, PCNA, PCNP, PCNT, PCNX1, PCNX3, PCNX4, PCOLCE, PCOLCE2, PCSK1N,
PCSK4, PCSK5, PCSK6, PCSK7, PCSK9, PCTP, PCYOX1, PCYOX1L, PCYT1A, PCYT1B, PCYT2, PDAP1, PDCD10, PDCD11, PDCD2, PDCD2L, PDCD4, PDCD5, PDCD6, PDCD6IP, PDCD7, PDCL, PDCL3, PDE11A, PDE12,
PDE1B, PDE2A, PDE3B, PDE4A, PDE4C, PDE4D, PDE4DIP, PDE6B, PDE6D, PDE6G, PDE7A, PDE8A, PDE9A, PDF, PDGFA, PDGFB, PDGFC, PDGFRB, PDGFRL, PDHA1, PDHB, PDHX, PDIA3, PDIA4, PDIA5,
PDIA6, PDIK1L, PDK1, PDK2, PDK3, PDLIM1, PDLIM2, PDLIM3, PDLIM4, PDLIM5, PDLIM7, PDP1, PDP2, PDPK1, PDPR, PDS5A, PDS5B, PDSS1, PDSS2, PDXDC1, PDXK, PDXP, PDZD11, PDZD2, PDZD7,
PDZD8, PDZK1, PDZK1IP1, PEA15, PEAK1, PEAK3, PEBP1, PEBP4, PECAM1, PECR, PEDS1, PEDS1-UBE2V1, PEF1, PEG10, PEG3, PELI1, PELI2, PELI3, PELO, PELP1, PEMT, PEPD, PER1, PER2, PER3,
PERP, PES1, PET100, PET117, PEX1, PEX10, PEX11A, PEX11B, PEX11G, PEX12, PEX13, PEX14, PEX16, PEX19, PEX2, PEX26, PEX3, PEX39, PEX5, PEX6, PEX7, PFAS, PFDN1, PFDN2, PFDN4,
PFDN5, PFDN6, PFKFB1, PFKFB2, PFKFB3, PFKFB4, PFKL, PFKM, PFKP, PFN1, PFN2, PFN4, PGAM1, PGAM5, PGAP1, PGAP2, PGAP3, PGAP4, PGAP6, PGBD1, PGBD2, PGBD3, PGBD4, PGC, PGD,
PGF, PGGHG, PGGT1B, PGK1, PGLS, PGM1, PGM2, PGM2L1, PGM3, PGP, PGPEP1, PGPEP1L, PGR, PGRMC1, PGRMC2, PGS1, PHACTR1, PHACTR2, PHACTR4, PHAF1, PHAX, PHB1, PHB2, PHC1, PHC2,
PHC3, PHETA1, PHF1, PHF10, PHF11, PHF12, PHF13, PHF14, PHF19, PHF2, PHF20, PHF20L1, PHF21A, PHF23, PHF3, PHF5A, PHF6, PHF7, PHF8, PHGDH, PHIP, PHKA1, PHKA2, PHKB, PHKG2,
PHLDA1, PHLDA2, PHLDA3, PHLDB1, PHLDB2, PHLDB3, PHLPP1, PHLPP2, PHOSPHO2, PHPT1, PHRF1, PHTF1, PHTF2, PHYH, PHYHD1, PHYHIP, PHYHIPL, PHYKPL, PI4K2A, PI4K2B, PI4KA, PI4KB, PIAS1, PIAS2, PIAS3,
PIAS4, PIBF1, PICALM, PICK1, PIDD1, PIERCE1, PIERCE2, PIEZO1, PIEZO2, PIF1, PIGA, PIGB, PIGBOS1, PIGC, PIGF, PIGG, PIGH, PIGK, PIGL, PIGM, PIGN, PIGO, PIGP, PIGQ, PIGS,
PIGT, PIGU, PIGV, PIGW, PIGX, PIGZ, PIH1D1, PIH1D2, PIK3AP1, PIK3C2A, PIK3C2B, PIK3C3, PIK3CA, PIK3CB, PIK3CD, PIK3CG, PIK3IP1, PIK3R1, PIK3R2, PIK3R3, PIK3R4, PIKFYVE, PIM1, PIM2, PIM3,
PIMREG, PIN1, PIN4, PINK1, PINLYP, PINX1, PIP4K2A, PIP4K2B, PIP4K2C, PIP4P1, PIP4P2, PIP5K1A, PIP5K1B, PIP5K1C, PIPOX, PIR, PISD, PITHD1, PITPNA, PITPNB, PITPNC1, PITPNM1, PITPNM2, PITRM1, PITX1,
PITX3, PIWIL4, PJA1, PJA2, PJVK, PKD1, PKD1L2, PKD2, PKD2L1, PKD2L2, PKDCC, PKHD1, PKHD1L1, PKIB, PKIG, PKLR, PKM, PKMYT1, PKN1, PKN2, PKN3, PKNOX1, PKP2, PKP3, PKP4,
PLA2G12A, PLA2G12B, PLA2G15, PLA2G3, PLA2G4B, PLA2G4C, PLA2G6, PLAA, PLAAT1, PLAAT3, PLAC8, PLAG1, PLAGL1, PLAGL2, PLAU, PLAUR, PLBD1, PLBD2, PLCB1, PLCB2, PLCB3, PLCD1, PLCD3, PLCG1, PLCG2,
PLCH1, PLCL1, PLCXD1, PLCXD2, PLD1, PLD2, PLD3, PLD6, PLEC, PLEKHA1, PLEKHA2, PLEKHA3, PLEKHA4, PLEKHA5, PLEKHA6, PLEKHA7, PLEKHA8, PLEKHB1, PLEKHB2, PLEKHF1, PLEKHF2, PLEKHG2, PLEKHG3, PLEKHG4, PLEKHG5,
PLEKHG6, PLEKHH1, PLEKHH2, PLEKHH3, PLEKHJ1, PLEKHM1, PLEKHM2, PLEKHM3, PLEKHN1, PLEKHO1, PLEKHO2, PLG, PLGRKT, PLIN1, PLIN2, PLIN3, PLIN4, PLIN5, PLK1, PLK2, PLK3, PLK4, PLK5, PLLP, PLOD1,
PLOD2, PLOD3, PLP2, PLPBP, PLPP1, PLPP3, PLPP5, PLPP6, PLPP7, PLPPR1, PLPPR2, PLPPR3, PLRG1, PLS1, PLS3, PLSCR1, PLSCR2, PLSCR3, PLSCR4, PLSCR5, PLTP, PLXDC1, PLXNA2, PLXNA3, PLXNB1,
PLXNB2, PLXNC1, PLXND1, PM20D2, PMAIP1, PMEL, PMF1, PMFBP1, PML, PMM1, PMM2, PMP22, PMPCA, PMPCB, PMS1, PMS2, PMVK, PNCK, PNISR, PNKD, PNKP, PNLIPRP2, PNMA1, PNMA8A, PNMT,
PNN, PNO1, PNP, PNPLA2, PNPLA3, PNPLA4, PNPLA6, PNPLA7, PNPLA8, PNPO, PNPT1, PNRC1, PNRC2, POC1A, POC1B, POC1B-GALNT4, POC5, PODNL1, PODXL2, POFUT1, POFUT2, POFUT3, POFUT4, POGK, POGLUT1,
POGLUT2, POGLUT3, POGZ, POLA1, POLA2, POLB, POLD1, POLD2, POLD3, POLD4, POLDIP2, POLDIP3, POLE, POLE2, POLE3, POLE4, POLG, POLG2, POLH, POLI, POLK, POLL, POLM, POLN, POLQ,
POLR1A, POLR1B, POLR1C, POLR1D, POLR1E, POLR1F, POLR1G, POLR1H, POLR2A, POLR2B, POLR2C, POLR2D, POLR2E, POLR2F, POLR2G, POLR2H, POLR2I, POLR2J, POLR2J3, POLR2K, POLR2L, POLR2M, POLR3A, POLR3B, POLR3C,
POLR3D, POLR3E, POLR3F, POLR3G, POLR3GL, POLR3H, POLR3K, POLRMT, POM121, POM121C, POMGNT1, POMGNT2, POMK, POMP, POMT1, POMT2, POMZP3, PON2, PON3, POP1, POP4, POP5, POP7, POR, PORCN,
POT1, POTEF, POU2AF1, POU2AF3, POU2F1, POU2F3, POU3F2, POU4F1, POU6F1, POU6F2, PPA1, PPA2, PPAN, PPARA, PPARD, PPARG, PPARGC1A, PPARGC1B, PPAT, PPCDC, PPCS, PPDPF, PPEF1, PPFIA1, PPFIA3,
PPFIA4, PPFIBP1, PPFIBP2, PPHLN1, PPIA, PPIB, PPIC, PPID, PPIE, PPIF, PPIG, PPIH, PPIL1, PPIL2, PPIL3, PPIL4, PPIL6, PPIP5K2, PPL, PPM1A, PPM1B, PPM1D, PPM1E, PPM1F, PPM1G,
PPM1H, PPM1J, PPM1K, PPM1L, PPM1M, PPM1N, PPME1, PPOX, PPP1CA, PPP1CB, PPP1CC, PPP1R10, PPP1R11, PPP1R12A, PPP1R12B, PPP1R12C, PPP1R13B, PPP1R13L, PPP1R14A, PPP1R14B, PPP1R14C, PPP1R14D, PPP1R15A, PPP1R15B, PPP1R16A,
PPP1R16B, PPP1R18, PPP1R1C, PPP1R2, PPP1R21, PPP1R26, PPP1R35, PPP1R37, PPP1R3B, PPP1R3C, PPP1R3D, PPP1R3E, PPP1R3F, PPP1R3G, PPP1R42, PPP1R7, PPP1R8, PPP1R9A, PPP1R9B, PPP2CA, PPP2CB, PPP2R1A, PPP2R1B, PPP2R2A, PPP2R2D,
PPP2R3A, PPP2R3B, PPP2R3C, PPP2R5A, PPP2R5B, PPP2R5C, PPP2R5D, PPP2R5E, PPP3CA, PPP3CB, PPP3CC, PPP3R1, PPP4C, PPP4R1, PPP4R2, PPP4R3A, PPP4R3B, PPP4R4, PPP5C, PPP5D1P, PPP6C, PPP6R1, PPP6R2, PPP6R3, PPRC1,
PPT1, PPT2, PPTC7, PPWD1, PQBP1, PRADC1, PRAG1, PRAME, PRAP1, PRC1, PRCC, PRCP, PRDM1, PRDM10, PRDM11, PRDM15, PRDM2, PRDM4, PRDM9, PRDX1, PRDX2, PRDX3, PRDX4, PRDX5, PRDX6,
PREB, PRELID1, PRELID2, PRELID3A, PRELID3B, PREP, PREPL, PREX1, PRH1, PRICKLE1, PRICKLE3, PRICKLE4, PRIM1, PRIM2, PRIMA1, PRIMPOL, PRKAA1, PRKAA2, PRKAB1, PRKAB2, PRKACA, PRKACB, PRKAG1, PRKAG2, PRKAR1A,
PRKAR1B, PRKAR2A, PRKAR2B, PRKCA, PRKCB, PRKCD, PRKCE, PRKCH, PRKCI, PRKCQ, PRKCSH, PRKCZ, PRKD2, PRKD3, PRKDC, PRKN, PRKRA, PRKRIP1, PRKX, PRLR, PRM3, PRMT1, PRMT2, PRMT2IP, PRMT3,
PRMT5, PRMT6, PRMT7, PRMT9, PRNP, PROC, PROCA1, PROCR, PRODH2, PROKR1, PROM1, PRORP, PROS1, PROSER1, PROSER2, PROSER3, PROX1, PROZ, PRP4K, PRPF18, PRPF19, PRPF3, PRPF31, PRPF38A, PRPF38B,
PRPF39, PRPF4, PRPF40A, PRPF40B, PRPF6, PRPF8, PRPS1, PRPS2, PRPSAP1, PRPSAP2, PRR11, PRR12, PRR13, PRR14, PRR14L, PRR15, PRR16, PRR29, PRR3, PRR4, PRR5, PRR5-ARHGAP8, PRR7, PRRC1, PRRC2A,
PRRC2B, PRRC2C, PRRG1, PRRG2, PRRT1, PRRT1B, PRRT2, PRSS16, PRSS21, PRSS23, PRSS27, PRSS36, PRSS45P, PRSS50, PRSS8, PRTFDC1, PRTG, PRUNE1, PRUNE2, PRXL2A, PRXL2B, PRXL2C, PSAP, PSAT1, PSCA,
PSD, PSD3, PSD4, PSEN1, PSEN2, PSENEN, PSIP1, PSKH1, PSMA1, PSMA2, PSMA3, PSMA4, PSMA5, PSMA6, PSMA7, PSMB1, PSMB10, PSMB3, PSMB4, PSMB5, PSMB6, PSMB7, PSMB8, PSMB9, PSMC1,
PSMC2, PSMC3, PSMC3IP, PSMC4, PSMC5, PSMC6, PSMD1, PSMD10, PSMD11, PSMD12, PSMD13, PSMD14, PSMD2, PSMD3, PSMD4, PSMD5, PSMD6, PSMD7, PSMD8, PSMD9, PSME1, PSME2, PSME3, PSME3IP1, PSME4,
PSMF1, PSMG1, PSMG2, PSMG3, PSMG4, PSORS1C1, PSPC1, PSPH, PSRC1, PSTK, PSTPIP1, PSTPIP2, PTAFR, PTAR1, PTBP1, PTBP2, PTBP3, PTCD1, PTCD2, PTCD3, PTCH1, PTCH2, PTDSS1, PTDSS2, PTEN,
PTER, PTGDR2, PTGDS, PTGER1, PTGER3, PTGES2, PTGES3, PTGES3L, PTGFRN, PTGIR, PTGR1, PTGR2, PTGR3, PTGS1, PTHLH, PTK2, PTK2B, PTK6, PTK7, PTMA, PTMS, PTOV1, PTP4A1, PTP4A2, PTP4A3,
PTPA, PTPDC1, PTPMT1, PTPN1, PTPN11, PTPN12, PTPN14, PTPN18, PTPN2, PTPN21, PTPN22, PTPN23, PTPN3, PTPN4, PTPN6, PTPN7, PTPN9, PTPRA, PTPRB, PTPRC, PTPRF, PTPRG, PTPRH, PTPRJ, PTPRK,
PTPRM, PTPRN2, PTPRR, PTPRS, PTPRU, PTRH1, PTRH2, PTRHD1, PTS, PTTG1, PTTG1IP, PUDP, PUF60, PUM1, PUM2, PUM3, PURA, PURB, PURG, PUS1, PUS10, PUS3, PUS7, PUS7L, PUSL1,
PVALEF, PVR, PWP1, PWP2, PWWP2A, PWWP2B, PWWP3A, PXDC1, PXK, PXMP2, PXN, PXT1, PXYLP1, PYCARD, PYCR1, PYCR2, PYCR3, PYGB, PYGL, PYGM, PYGO1, PYGO2, PYM1, PYROXD1, PYROXD2,
PYURF, PYY, QARS1, QDPR, QKI, QNG1, QPCTL, QPRT, QRICH1, QRSL1, QSER1, QSOX1, QSOX2, QTGAL, QTMAN, QTRT1, QTRT2, R3HCC1, R3HCC1L, R3HDM1, R3HDM2, R3HDM4, RAB10, RAB11A, RAB11B,
RAB11FIP1, RAB11FIP2, RAB11FIP3, RAB11FIP4, RAB11FIP5, RAB12, RAB13, RAB14, RAB17, RAB18, RAB1A, RAB1B, RAB20, RAB21, RAB22A, RAB23, RAB24, RAB26, RAB27A, RAB28, RAB29, RAB2A, RAB2B, RAB30, RAB31,
RAB32, RAB33B, RAB35, RAB36, RAB37, RAB3A, RAB3B, RAB3D, RAB3GAP1, RAB3GAP2, RAB3IL1, RAB3IP, RAB40B, RAB40C, RAB42, RAB43, RAB4A, RAB4B, RAB5A, RAB5B, RAB5C, RAB5IF, RAB6A, RAB7A, RAB8A,
RAB8B, RAB9A, RABAC1, RABEP1, RABEP2, RABEPK, RABGAP1, RABGAP1L, RABGEF1, RABGGTA, RABGGTB, RABIF, RABL2A, RABL2B, RABL3, RABL6, RAC1, RAC2, RAC3, RACGAP1, RACK1, RAD1, RAD17, RAD18, RAD21,
RAD21L1, RAD23A, RAD23B, RAD50, RAD51, RAD51AP1, RAD51AP2, RAD51B, RAD51C, RAD51D, RAD52, RAD54B, RAD54L, RAD9A, RAD9B, RADIL, RADX, RAE1, RAF1, RAG1, RAI1, RAI14, RALA, RALB, RALBP1,
RALGAPA1, RALGAPA2, RALGAPB, RALGDS, RALGPS1, RALGPS2, RALY, RAMAC, RAMP2, RAN, RANBP1, RANBP10, RANBP2, RANBP3, RANBP6, RANBP9, RANGAP1, RANGRF, RAP1A, RAP1B, RAP1GAP, RAP1GAP2, RAP1GDS1, RAP2A, RAP2B,
RAP2C, RAPGEF2, RAPGEF5, RAPGEF6, RAPGEFL1, RAPH1, RARA, RARB, RARG, RARRES2, RARS1, RARS2, RASA1, RASA2, RASA3, RASAL2, RASD1, RASD2, RASGEF1A, RASGRF1, RASGRF2, RASGRP2, RASGRP4, RASIP1, RASL10B,
RASL11A, RASL11B, RASSF1, RASSF3, RASSF4, RASSF5, RASSF7, RASSF8, RAVER1, RAVER2, RB1, RB1CC1, RBAK, RBAK-RBAKDN, RBBP4, RBBP5, RBBP6, RBBP7, RBBP8, RBBP9, RBCK1, RBFA, RBFOX2, RBIS, RBKS,
RBL1, RBL2, RBM10, RBM11, RBM12, RBM12B, RBM14, RBM15, RBM15B, RBM17, RBM18, RBM19, RBM20, RBM22, RBM23, RBM25, RBM26, RBM27, RBM28, RBM3, RBM33, RBM34, RBM38, RBM39, RBM4,
RBM41, RBM42, RBM43, RBM45, RBM47, RBM48, RBM4B, RBM5, RBM6, RBM7, RBM8A, RBMS1, RBMX, RBMX2, RBMXL1, RBP1, RBP4, RBP5, RBPJ, RBPMS, RBSN, RBX1, RC3H1, RC3H2, RCAN1,
RCAN2, RCAN3, RCBTB1, RCBTB2, RCC1, RCC1L, RCC2, RCCD1, RCE1, RCHY1, RCL1, RCN1, RCN2, RCN3, RCOR1, RCOR2, RCOR3, RCSD1, RDH10, RDH11, RDH13, RDH14, RDH5, RDM1, RDX,
RECK, RECQL, RECQL4, RECQL5, REDIC1, REEP3, REEP4, REEP5, REEP6, REL, RELA, RELB, RELCH, RELL1, RELL2, RELN, RELT, REN, RENBP, REPIN1, REPS1, RER1, RERE, RERG, RESF1,
REST, RETREG2, RETREG3, RETSAT, REV1, REV3L, REX1BD, REXO1, REXO2, REXO4, REXO5, RFC1, RFC2, RFC3, RFC4, RFC5, RFESD, RFFL, RFK, RFLNA, RFNG, RFPL4B, RFT1, RFWD3, RFX1,
RFX2, RFX3, RFX5, RFX7, RFXANK, RFXAP, RGCC, RGL1, RGL2, RGL3, RGMB, RGN, RGP1, RGPD8, RGS10, RGS12, RGS14, RGS16, RGS19, RGS2, RGS20, RGS3, RGS5, RGS9BP, RHAG,
RHBDD1, RHBDD2, RHBDD3, RHBDF1, RHBDF2, RHBDL1, RHBDL2, RHBG, RHCE, RHD, RHEB, RHEBL1, RHEX, RHNO1, RHOA, RHOB, RHOBTB1, RHOBTB2, RHOBTB3, RHOC, RHOF, RHOG, RHOH, RHOQ, RHOT1,
RHOT2, RHOV, RHPN1, RHPN2, RIBC1, RIBC2, RIC1, RIC8A, RIC8B, RICTOR, RIDA, RIF1, RIGI, RILP, RILPL1, RILPL2, RIMKLA, RIMKLB, RIMOC1, RIMS3, RIN1, RIN2, RIN3, RING1, RINL,
RINT1, RIOK1, RIOK2, RIOK3, RIOX1, RIOX2, RIPK1, RIPK2, RIPK4, RIPOR1, RIPOR3, RIT1, RITA1, RLF, RLIG1, RLIM, RMC1, RMDN1, RMDN2, RMDN3, RMI1, RMI2, RMND1, RMND5A, RMND5B,
RMP64, RNASE12, RNASE4, RNASEH1, RNASEH2A, RNASEH2B, RNASEH2C, RNASEK, RNASEK-C17orf49, RNASEL, RNASET2, RND1, RND2, RNF10, RNF103, RNF11, RNF111, RNF113A, RNF114, RNF115, RNF121, RNF122, RNF123, RNF125, RNF126,
RNF128, RNF13, RNF130, RNF135, RNF138, RNF139, RNF14, RNF141, RNF144A, RNF144B, RNF145, RNF146, RNF149, RNF150, RNF151, RNF157, RNF166, RNF167, RNF168, RNF169, RNF170, RNF181, RNF182, RNF183, RNF185,
RNF186, RNF187, RNF19A, RNF19B, RNF2, RNF20, RNF207, RNF208, RNF213, RNF214, RNF215, RNF216, RNF217, RNF220, RNF225, RNF227, RNF24, RNF25, RNF26, RNF31, RNF32, RNF34, RNF38, RNF39, RNF4,
RNF40, RNF41, RNF43, RNF44, RNF5, RNF6, RNF7, RNF8, RNFT1, RNFT2, RNGTT, RNH1, RNMT, RNPC3, RNPEP, RNPEPL1, RNPS1, RO60, ROBO1, ROBO2, ROBO3, ROCK1, ROCK2, ROGDI, ROM1,
ROMO1, ROPN1L, ROR2, RORA, RORC, RP2, RP9, RPA1, RPA2, RPA3, RPAIN, RPAP1, RPAP2, RPAP3, RPE, RPF1, RPF2, RPGR, RPGRIP1, RPGRIP1L, RPH3AL, RPIA, RPL10, RPL10A, RPL11,
RPL12, RPL13, RPL13A, RPL14, RPL15, RPL17, RPL17-C18orf32, RPL18, RPL18A, RPL19, RPL21, RPL22, RPL22L1, RPL23, RPL23A, RPL24, RPL26, RPL26L1, RPL27, RPL27A, RPL28, RPL29, RPL3, RPL30, RPL31,
RPL32, RPL34, RPL35, RPL35A, RPL36, RPL36A, RPL36A-HNRNPH2, RPL36AL, RPL37, RPL37A, RPL38, RPL39, RPL39L, RPL3L, RPL4, RPL41, RPL5, RPL6, RPL7, RPL7A, RPL7L1, RPL8, RPL9, RPLP0, RPLP1,
RPLP2, RPN1, RPN2, RPP14, RPP21, RPP25L, RPP30, RPP38, RPP40, RPRD1A, RPRD1B, RPRD2, RPS10, RPS10-NUDT3, RPS11, RPS12, RPS13, RPS14, RPS15, RPS15A, RPS16, RPS17, RPS18, RPS19, RPS19BP1,
RPS2, RPS20, RPS21, RPS23, RPS24, RPS25, RPS26, RPS27, RPS27A, RPS27L, RPS28, RPS29, RPS3, RPS3A, RPS4X, RPS4Y1, RPS5, RPS6, RPS6KA1, RPS6KA3, RPS6KA4, RPS6KA5, RPS6KB1, RPS6KB2, RPS6KC1,
RPS6KL1, RPS7, RPS8, RPS9, RPSA, RPTOR, RPUSD1, RPUSD2, RPUSD3, RPUSD4, RRAGA, RRAGB, RRAGC, RRAS, RRAS2, RRBP1, RREB1, RRM1, RRM2, RRM2B, RRN3, RRP1, RRP12, RRP15, RRP1B,
RRP36, RRP7A, RRP8, RRP9, RRS1, RSAD1, RSBN1, RSBN1L, RSF1, RSL1D1, RSL24D1, RSPH1, RSPH14, RSPH3, RSPH4A, RSPRY1, RSRC1, RSRC2, RSRP1, RSU1, RTCA, RTCB, RTEL1, RTEL1-TNFRSF6B, RTF1,
RTF2, RTKN, RTKN2, RTL10, RTL6, RTL8A, RTL8C, RTN2, RTN3, RTN4, RTN4IP1, RTN4R, RTN4RL2, RTRAF, RTTN, RUBCN, RUFY1, RUFY2, RUFY3, RUMY2, RUNDC1, RUNX1, RUNX1T1, RUNX2, RUNX3,
RUSC1, RUSC2, RUSF1, RUVBL1, RUVBL2, RWDD1, RWDD2A, RWDD2B, RWDD3, RWDD4, RXFP4, RXRA, RXRB, RXYLT1, RYBP, RYK, RYR1, S100A1, S100A10, S100A11, S100A13, S100A16, S100A2, S100A4, S100A6,
S100P, S100PBP, S100Z, S1PR2, SAA4, SAAL1, SAC3D1, SACK1A, SACK1D, SACK1G, SACK1H, SACM1L, SACS, SAE1, SAFB, SAFB2, SALL1, SALL2, SAMD10, SAMD11, SAMD13, SAMD14, SAMD15, SAMD4A, SAMD4B,
SAMD8, SAMD9, SAMHD1, SAMM50, SAMSN1, SAMTOR, SANBR, SAP130, SAP18, SAP30, SAP30BP, SAP30L, SAPCD2, SAR1A, SAR1B, SARAF, SARDH, SARM1, SARNP, SARS1, SARS2, SART1, SART3, SASH1, SASS6,
SAT1, SAT2, SATB2, SAV1, SAXO1, SAXO2, SAXO4, SAXO5, SAXO6, SAYSD1, SBDS, SBF1, SBF2, SBNO1, SBNO2, SC5D, SCAF1, SCAF11, SCAF4, SCAF8, SCAI, SCAMP1, SCAMP2, SCAMP3, SCAMP4,
SCAMP5, SCAND1, SCAND3, SCAP, SCAPER, SCARA3, SCARB1, SCARB2, SCARF2, SCCPDH, SCD, SCFD1, SCFD2, SCG3, SCG5, SCGB2B2, SCLT1, SCLY, SCMH1, SCML1, SCML2, SCN1A, SCN1B, SCN4B, SCN5A,
SCN8A, SCN9A, SCNM1, SCNN1A, SCNN1D, SCO1, SCO2, SCOC, SCP2, SCPEP1, SCRIB, SCRN1, SCRN2, SCRN3, SCYL1, SCYL2, SCYL3, SDAD1, SDC1, SDC2, SDC3, SDC4, SDCBP, SDCBP2, SDCCAG8,
SDE2, SDF2, SDF2L1, SDF4, SDHA, SDHAF1, SDHAF2, SDHAF3, SDHAF4, SDHB, SDHC, SDHD, SDK1, SDR39U1, SDSL, SEC11A, SEC11C, SEC13, SEC14L1, SEC14L2, SEC14L4, SEC14L5, SEC16A, SEC16B, SEC22A,
SEC22B, SEC22C, SEC23A, SEC23B, SEC23IP, SEC24A, SEC24B, SEC24C, SEC24D, SEC31A, SEC61A1, SEC61A2, SEC61B, SEC61G, SEC62, SEC63, SECISBP2, SECISBP2L, SECTM1, SEH1L, SEL1L, SEL1L3, SELENBP1, SELENOF, SELENOH,
SELENOI, SELENOK, SELENOM, SELENON, SELENOO, SELENOP, SELENOS, SELENOT, SELENOW, SEM1, SEMA3B, SEMA3C, SEMA3F, SEMA3G, SEMA4A, SEMA4B, SEMA4C, SEMA4F, SEMA4G, SEMA6A, SEMA6C, SEMA7A, SENP1, SENP2, SENP3,
SENP5, SENP6, SENP7, SENP8, SEPHS1, SEPSECS, SEPTIN1, SEPTIN10, SEPTIN11, SEPTIN2, SEPTIN5, SEPTIN7, SEPTIN8, SEPTIN9, SERAC1, SERBP1, SERF2, SERGEF, SERHL2, SERINC1, SERINC2, SERINC3, SERINC4, SERINC5, SERP1,
SERPINA1, SERPINA10, SERPINA11, SERPINA3, SERPINA4, SERPINA5, SERPINA6, SERPINA7, SERPINB1, SERPINB6, SERPINB8, SERPINB9, SERPINC1, SERPIND1, SERPINE1, SERPINE2, SERPINF1, SERPINF2, SERPINH1, SERPINI1, SERTAD1, SERTAD2, SERTAD3, SESN1, SESN2,
SESN3, SESTD1, SET, SETBP1, SETD1A, SETD1B, SETD2, SETD3, SETD4, SETD5, SETD6, SETD9, SETDB1, SETDB2, SETMAR, SETX, SEZ6L2, SF1, SF3A1, SF3A2, SF3A3, SF3B1, SF3B2, SF3B3, SF3B4,
SF3B5, SF3B6, SFI1, SFMBT1, SFMBT2, SFN, SFPQ, SFR1, SFSWAP, SFT2D1, SFT2D2, SFT2D3, SFTA2, SFXN1, SFXN2, SFXN3, SFXN4, SFXN5, SGCB, SGCE, SGF29, SGK1, SGK2, SGK3, SGMS1,
SGO1, SGO2, SGPL1, SGPP1, SGSH, SGSM2, SGSM3, SGTA, SGTB, SH2B1, SH2B2, SH2B3, SH2D1B, SH2D2A, SH2D3A, SH2D3C, SH2D4A, SH2D5, SH2D6, SH2D7, SH3BGR, SH3BGRL, SH3BGRL2, SH3BGRL3, SH3BP1,
SH3BP2, SH3BP4, SH3BP5, SH3BP5L, SH3D19, SH3GL1, SH3GL3, SH3GLB1, SH3GLB2, SH3KBP1, SH3PXD2A, SH3PXD2B, SH3RF2, SH3TC1, SH3YL1, SHANK2, SHARPIN, SHB, SHBG, SHC1, SHC2, SHC4, SHCBP1, SHD, SHF,
SHFL, SHH, SHISA5, SHKBP1, SHLD1, SHLD2, SHLD3, SHMT1, SHMT2, SHOC2, SHOX2, SHPK, SHPRH, SHQ1, SHROOM1, SHROOM2, SHTN1, SIAE, SIAH1, SIAH2, SIDT1, SIDT2, SIGIRR, SIGLEC6, SIGMAR1,
SIK2, SIK3, SIKE1, SIL1, SIN3A, SIN3B, SINHCAF, SIPA1, SIPA1L1, SIPA1L3, SIRAL1, SIRAL2, SIRPA, SIRT1, SIRT2, SIRT3, SIRT4, SIRT5, SIRT6, SIRT7, SIVA1, SIX1, SIX4, SIX5, SKA1,
SKA2, SKA3, SKAP1, SKAP2, SKI, SKIC2, SKIC3, SKIC8, SKIDA1, SKIL, SKP1, SKP2, SLAIN1, SLAIN2, SLAMF6, SLBP, SLC10A3, SLC10A4, SLC10A7, SLC11A1, SLC11A2, SLC12A2, SLC12A4, SLC12A5, SLC12A6,
SLC12A7, SLC12A8, SLC12A9, SLC13A3, SLC13A5, SLC15A3, SLC15A4, SLC16A1, SLC16A10, SLC16A13, SLC16A3, SLC16A5, SLC16A6, SLC16A9, SLC17A1, SLC17A2, SLC17A5, SLC17A7, SLC17A9, SLC18B1, SLC19A1, SLC19A2, SLC19A3, SLC1A4, SLC1A5,
SLC1A7, SLC20A1, SLC20A2, SLC22A11, SLC22A15, SLC22A17, SLC22A23, SLC22A3, SLC22A31, SLC22A4, SLC22A5, SLC22A7, SLC22A9, SLC23A1, SLC23A2, SLC24A1, SLC25A1, SLC25A10, SLC25A11, SLC25A12, SLC25A13, SLC25A14, SLC25A15, SLC25A16, SLC25A17,
SLC25A19, SLC25A20, SLC25A21, SLC25A22, SLC25A23, SLC25A24, SLC25A25, SLC25A26, SLC25A28, SLC25A29, SLC25A3, SLC25A30, SLC25A32, SLC25A33, SLC25A34, SLC25A35, SLC25A36, SLC25A37, SLC25A38, SLC25A39, SLC25A4, SLC25A40, SLC25A42, SLC25A43, SLC25A44,
SLC25A45, SLC25A46, SLC25A47, SLC25A5, SLC25A51, SLC25A53, SLC25A6, SLC26A1, SLC26A11, SLC26A2, SLC26A6, SLC27A1, SLC27A2, SLC27A3, SLC27A4, SLC27A5, SLC28A1, SLC29A1, SLC29A2, SLC29A3, SLC29A4, SLC2A1, SLC2A10, SLC2A11, SLC2A12
